Organism: Homo sapiens
Source: Harmonizome dataset GO Biological Process Annotations 2025
Set type: biological process
Association: gene-biological process associations from curated gene annotations
Measurement: association by literature curation

Genes (36):
CARD9, CCL1, CCM2, DDIT3, FOXP3, IFNG, IL12A, IL12B, IL15, IL18, IL2, IL21, IL23A, IL23R, IL36RN, IL6, JAK2, LY9, MED12, MYD88, NCKAP1L, NOD2, NR1H4, PHB1, PRKCQ,
PRNP, RFTN1, SLAMF6, SLC7A5, SPHK1, TGFB1, TLR4, TNFSF4, TYK2, VSIR, ZBTB7B

Set: regulation of interleukin-17 production
Any process that modulates the frequency, rate, or extent of production of any member of the interleukin-17 family of cytokines. (Gene Ontology, GO_0032660)
Link: http://amigo.geneontology.org/amigo/term/GO:0032660
